L-leucine catabolic process
Arabidopsis thaliana, Gene Ontology annotations

The chemical reactions and pathways resulting in the breakdown of L-leucine.

Identifier: GO:0006552
Synonyms: L-leucine breakdown; L-leucine catabolism; L-leucine degradation
Parent terms: is a L-leucine metabolic process; is a branched-chain amino acid catabolic process; is a proteinogenic amino acid catabolic process
Aspect: biological process
Evidence codes: IBA biological aspect of ancestor; IDA direct assay; IEA electronic annotation; IMP mutant phenotype

Genes annotated directly (7):
- AT2G26800 (Aldolase superfamily protein): involved in, IBA
- BCAT-1 (branched-chain amino acid transaminase 1): involved in, IEA
- ETFBETA (electron transfer flavoprotein beta): acts upstream of or within, IMP PMID:16923016
- ETFQO (electron-transfer flavoprotein:ubiquinone oxidoreductase): acts upstream of or within, IMP PMID:20501910
- IVD (isovaleryl-CoA-dehydrogenase): acts upstream of or within, IDA PMID:11402190; IMP PMID:19929878 | involved in, IBA; IEA
- MCCA (methylcrotonyl-CoA carboxylase alpha chain): acts upstream of or within, IDA PMID:12068107 | involved in, IEA
- MCCB (3-methylcrotonyl-CoA carboxylase): acts upstream of or within, IDA PMID:12068107 | involved in, IBA; IEA
